Structure: larval anterior large descending DN Tachykinin neuron
Species: Drosophila melanogaster
Database: Alliance of Genome Resources curated wild-type expression
Description: Larval neuron that expresses Tachykinin (FBgn0037976), whose cell body is located in the anterior protocerebrum and that innervates the ventral nerve cord. At the third instar larval stage, these neurons also form arborizations at two sites near the midline of the protocerebrum and in the subesophageal ganglion. At the level of the ventral nerve cord, this neuron has one main axon and two additional processes, one longer and one shorter than the main axon. There is one of these neurons per hemisphere (Winther et al., 2003; Siviter et al., 2000).
Identifier: FBbt:00110037
Synonyms: larval anterior large descending neuron DN; larval tachykinin descending neuron
Parent terms: is a larval descending neuron to VNC; is a neurosecretory cell of larval brain; is a larval Tachykinin neuron of the central nervous system; part of larval central nervous system

Genes expressed here (1):
- nemy (no extended memory): (third instar larval stage, in situ reporter) PMID:19064935; (third instar larval stage, RNA in situ) PMID:19064935
